Set: HP_CEREBRAL_INFARCT
Species: Homo sapiens
Database: MSigDB 2026.2.Hs, Human Phenotype Ontology
Description: Cerebral infarct. A necrotic lesion in the cerebrum resulting from a sudden insufficiency of arterial or venous blood supply due to emboli, thrombi or mechanical factors. [PMID:10867785]
Exact source: HP:0025722

Members (47):
- ACTA2 (actin alpha 2, smooth muscle)
- ACVRL1 (activin A receptor like type 1)
- ADA2 (adenosine deaminase 2)
- ARHGEF15 (Rho guanine nucleotide exchange factor 15)
- BRCC3 (BRCA1/BRCA2-containing complex subunit 3)
- COL4A1 (collagen type IV alpha 1 chain)
- COLGALT1 (collagen beta(1-O)galactosyltransferase 1)
- COQ4 (coenzyme Q4)
- CTSA (cathepsin A)
- EFEMP2 (EGF-like fibulin extracellular matrix protein 2)
- ELN (elastin)
- ENG (endoglin)
- FBN1 (fibrillin 1)
- FOXE3 (forkhead box E3)
- GNB2 (G protein subunit beta 2)
- GUCY1A1 (guanylate cyclase 1 soluble subunit alpha 1)
- HBB (hemoglobin subunit beta)
- HEY2 (hes related family bHLH transcription factor with YRPW motif 2)
- HTRA1 (HtrA serine peptidase 1)
- JAK2 (Janus kinase 2)
- LAMB1 (laminin subunit beta 1)
- LOX (lysyl oxidase)
- MAT2A (methionine adenosyltransferase 2A)
- MFAP5 (microfibril associated protein 5)
- MYH11 (myosin heavy chain 11)
- MYLK (myosin light chain kinase)
- NAGA (alpha-N-acetylgalactosaminidase)
- NIT1 (nitrilase 1)
- NOS3 (nitric oxide synthase 3)
- NOTCH3 (notch receptor 3)
- NPPA (natriuretic peptide A)
- PIK3C2A (phosphatidylinositol-4-phosphate 3-kinase catalytic subunit type 2 alpha)
- POLG (DNA polymerase gamma, catalytic subunit)
- PRKG1 (protein kinase cGMP-dependent 1)
- SCN5A (sodium voltage-gated channel alpha subunit 5)
- SLC2A10 (solute carrier family 2 member 10)
- SMAD2 (SMAD family member 2)
- SMAD3 (SMAD family member 3)
- SMAD4 (SMAD family member 4)
- SMARCAL1 (SNF2 related chromatin remodeling annealing helicase 1)
- SON (SON DNA and RNA binding protein)
- TBK1 (TANK binding kinase 1)
- TGFB2 (transforming growth factor beta 2)
- TGFB3 (transforming growth factor beta 3)
- TGFBR1 (transforming growth factor beta receptor 1)
- TGFBR2 (transforming growth factor beta receptor 2)
- THSD4 (thrombospondin type 1 domain containing 4)
